# Progenitor cells, Lung

Organism: Mus musculus
Source: singleCellBase
Tissue: Lung

Markers, PMID 32750316 (4):
- AW112010 (expressed sequence AW112010)
- Cldn4 (claudin 4)
- Mcam (melanoma cell adhesion molecule)
- Tnip3 (TNFAIP3 interacting protein 3)

Subtypes: Damage associated transient progenitors
Papers: Inflammatory Signals Induce AT2 Cell-Derived Damage-Associated Transient Progenitors that Mediate Alveolar Regeneration
